# negative regulation of centriole replication

Organism: Sus scrofa
Source: Gene Ontology annotations
Aspect: biological process
Evidence codes: IEA electronic annotation

Any process that stops, prevents, or reduces the frequency, rate or extent of centriole replication.

Genes annotated directly: involved in, IEA (5):
CDK5RAP2 KAT2A KAT2B RBM14 SAXO6

Identifier: GO:0046600
Synonyms: down regulation of centriole replication; down-regulation of centriole replication; downregulation of centriole replication
Parent terms: is a negative regulation of centrosome duplication; is a regulation of centriole replication; is a negative regulation of organelle assembly
Regulates: negatively regulates centriole replication
